# EMTOKA

Organism: Homo sapiens
Source: Enrichr library DepMap CRISPR GeneDependency CellLines 2023
Set type: genes whose CRISPR knockout reduces the fitness of a cancer cell line
Resource: https://depmap.org/

Genes (247):
ABHD17A, ACKR4, ADNP, ADSS2, ALX3, AMPD1, ARHGAP29, ARL4D, ATP5PF, ATXN7L3, BAG6, BAP1, BARD1, BCL9, BECN1, BET1, BGLAP, BIRC6, BOLA3, BRAT1, BRCA1, C1D, C1orf162, C1QTNF4, C6orf89,
C9orf78, CADM4, CARM1, CASC3, CCDC144A, CCDC43, CCNE1, CCS, CDC42SE1, CEP131, CHKA, CHMP1A, CIAO2A, CIT, CLCC1, CNIH4, CNN2, COG4, CREBBP, CRYGD, CSH2, DCTN1, DENND10, DNAJC13, DUXA,
E2F3, EED, EEFSEC, EGFR, EHMT2, ENSA, EP300, FAAP20, FAM168A, FBLIM1, FERMT2, FIG4, FOXM1, FOXO3, FUBP1, GATAD2A, GDF1, GET1, GGNBP2, GJA3, GNAQ, GNL1, GOLGA8R, GTSE1, H3-3B,
HEATR3, HMGN1, HNF1B, HTT, IDH3A, ILK, IMMT, IPPK, IRS2, ISCA1, ITGAV, KAT6A, KCTD10, KIAA1143, KIDINS220, KIF18B, KIF2C, KIFBP, KRABD5, KRAS, KRTAP4-3, KRTAP9-6, LENG8, LGALS9, LIN37,
LLPH, LRIG2, LRRC37A2, LSM12, MACROH2A2, MALL, MAP1LC3B, MBTD1, MED19, MED25, MED7, MEN1, MIB1, MRGPRX3, MT1HL1, MYBL2, MYG1, MZT2A, NAA30, NAA35, NAF1, NAMPT, NCKAP1, NCOA5, NDE1,
NDUFA13, NDUFA6, NFKBIE, NMNAT1, NPHS1, NUP58, NUTM2A, OR1E2, OR4C46, OR4K1, OR4N2, OR51I2, OR6C6, OST4, PAK2, PARD6B, PAX8, PCNX3, PEX1, PGM3, PIGS, PIK3R4, PKN2, PMM2, PNISR,
POTEM, PPP6R3, PRDM10, PRDX1, PROCA1, PRRC2A, PSME1, PSTK, PTGES3, PTK2, PXN, RAB10, RAB7A, RBM10, RBM12, RELA, RERG, REV3L, RFK, RILP, RIPK3, RNF114, RPP25L, RRAGA, RSAD1,
SCG5, SDHAF2, SEPHS2, SEPSECS, SHC1, SHLD2, SLC25A28, SLC25A38, SLC25A41, SLC39A10, SLC39A6, SMARCA4, SOX10, SPAG5, SPATA31A7, SSBP3, STAG2, STARD7, STK11, STRIP1, SUPT20H, SUZ12, SYDE1, TACC3, TADA1,
TADA2A, TADA2B, TAF5L, TAF6L, TCERG1, TDP2, TIPARP, TLN1, TMEM127, TMEM167A, TNFSF10, TNPO1, TOX4, TPRN, TRAPPC13, TSC1, TSC2, TSPYL5, TTYH2, UAP1, UBA5, UBA6, UBE3D, UBIAD1, UFL1,
UFM1, UNC50, UQCC3, UXS1, VOPP1, VPS4B, WAC, WBP1L, WDR26, WDR73, XPR1, YIPF3, ZBTB12, ZC3H4, ZDHHC18, ZFP36L1, ZFR, ZNF273, ZNF468, ZNF593, ZNF622, ZNF658
